RNA strand-exchange activity
Saccharomyces cerevisiae S288C, Gene Ontology annotations

Facilitates the displacement of one strand of an RNA-RNA duplex and its replacement with a different strand of higher complementarity.

Identifier: GO:0034057
Parent terms: is a double-stranded RNA binding; is a single-stranded RNA binding
Aspect: molecular function
Evidence codes: IBA biological aspect of ancestor; IDA direct assay

Genes annotated directly (1):
- TIF3 (Tif3p): enables, IDA PMID:9769100; IBA
